# RFLNB

Organism: Homo sapiens
Source: miEAA, miRTarBase mature

microRNAs (24):
hsa-miR-1827 hsa-miR-192-5p hsa-miR-193b-3p hsa-miR-3157-5p hsa-miR-3664-3p hsa-miR-3929 hsa-miR-3934-3p hsa-miR-4433a-3p hsa-miR-4478 hsa-miR-4649-3p hsa-miR-4691-3p hsa-miR-4695-5p hsa-miR-4722-5p hsa-miR-4768-3p hsa-miR-485-5p hsa-miR-5192 hsa-miR-665 hsa-miR-6808-5p hsa-miR-6884-5p hsa-miR-6893-5p hsa-miR-7160-5p hsa-miR-767-3p hsa-miR-888-5p hsa-miR-940
